immune complex clearance
Rattus norvegicus, Gene Ontology annotations

A process directed at removing immune complexes from the body. Immune complexes are clusters of antibodies bound to antigen, to which complement may also be fixed, and which may precipitate or remain in solution.

Identifier: GO:0002434
Parent terms: is a immune effector process
Aspect: biological process
Evidence codes: IDA direct assay; ISO sequence orthology; ISS sequence or structural similarity

Genes annotated directly (3):
- Cfh (complement factor H): acts upstream of or within, ISO
- Clu (clusterin): involved in, ISS; ISO
- Fcgr2b (Fc gamma receptor 2B): involved in, IDA PMID:17680646
